Organism: Homo sapiens
Source: Orphanet rare diseases and associated genes

Associated genes (4):
- MEI1 (meiotic double-stranded break formation protein 1): disease-causing germline mutation(s), PMID:30388401
- KHDC3L (KH domain containing 3 like, subcortical maternal complex member): disease-causing germline mutation(s), PMID:21885028 PMID:24533231
- TOP6BL (TOP6B like initiator of meiotic double strand breaks): disease-causing germline mutation(s), PMID:30388401
- NLRP7 (NLR family pyrin domain containing 7): disease-causing germline mutation(s), PMID:19246479 PMID:24533231

Disease: Complete hydatidiform mole
A form of hydatiform mole characterized by abnormal hyperplastic trophoblasts and hydropic villi due to fertilization of an enucleated ovocyte by one or two haploid spermatozoa that can manifest with vaginal bleeding accompanied by nausea and frequent vomiting, hyperemesis gravidarum, risk of spontaneous miscarriage, hyperthyroidism, and has the potential of developing into choriocarcinoma.
Identifier: ORPHA:254688
Parent terms: is a Hydatidiform mole
